Organism: Homo sapiens
Source: TISSUES (Jensen lab), knowledge channel; confidence from 1 to 5
Aspect: BrendaTissueOBO

Genes annotated directly: confidence 4, UniProtKB-RC (20):
- TCIRG1
- ACP5 (acid phosphatase 5, tartrate resistant)
- C1orf35 (chromosome 1 open reading frame 35)
- NUP153 (nucleoporin 153)
- GAB2 (GRB2 associated binding protein 2)
- B7Z8C9_HUMAN
- EIF4E (eukaryotic translation initiation factor 4E)
- CXCL11 (C-X-C motif chemokine ligand 11)
- IFNAR2 (interferon alpha and beta receptor subunit 2)
- IFNAR1 (interferon alpha and beta receptor subunit 1)
- NSD2 (nuclear receptor binding SET domain protein 2)
- ATP6V1C1 (ATPase H+ transporting V1 subunit C1)
- ATP6V1E1 (ATPase H+ transporting V1 subunit E1)
- IL36B (interleukin 36 beta)
- LIN9 (lin-9 DREAM MuvB core complex component)
- IL6ST (interleukin 6 cytokine family signal transducer)
- ATP6V0D1 (ATPase H+ transporting V0 subunit d1)
- CTSK (cathepsin K)
- ITGB3 (integrin subunit beta 3)
- DCAF8 (DDB1 and CUL4 associated factor 8)

Term: myeloma cell
A primary tumor cell of the bone marrow.
Identifier: BTO:0000898
Parent terms: is a bone marrow cancer cell
Child terms with annotated genes: osteoclastoma cell (8)
